microRNA set: P04374 5HT2 type receptor mediated signaling pathway
Species: Mus musculus
Database: miEAA, miRWalk Pathways mature

microRNAs (25):
mmu-let-7b-5p, mmu-miR-124-3p, mmu-miR-136-5p, mmu-miR-143-3p, mmu-miR-145a-5p, mmu-miR-149-5p, mmu-miR-15a-5p, mmu-miR-16-5p, mmu-miR-17-5p, mmu-miR-181a-5p, mmu-miR-190a-5p, mmu-miR-19b-3p, mmu-miR-223-3p, mmu-miR-24-3p, mmu-miR-26a-5p, mmu-miR-297a-5p, mmu-miR-301b-3p, mmu-miR-324-3p, mmu-miR-340-5p, mmu-miR-34b-5p, mmu-miR-362-5p, mmu-miR-425-5p, mmu-miR-541-5p, mmu-miR-7b-5p, mmu-miR-9-5p
